microRNA set: RABEPK
Species: Homo sapiens
Database: miEAA, NPInter mature

microRNAs (11):
- hsa-miR-466
- hsa-miR-3150a-3p
- hsa-miR-493-3p
- hsa-miR-3132
- hsa-miR-149-3p
- hsa-miR-3187-3p
- hsa-miR-3116
- hsa-miR-496
- hsa-miR-299-3p
- hsa-miR-607
- hsa-miR-4282
